Organism: Mus musculus
Source: Enrichr library MGI Mammalian Phenotype Level 4 2024
Set type: genes associated with a phenotype
Resource: http://www.informatics.jax.org/

Genes (15):
Mpz Pmp22 Cntnap1 Gdap1 Sox10 Akr1c6 Htt Plp1 Tubb4a Pah Ccdc39 Cyth1 Mag Cnp Ppm1l

Set: Dysmyelination MP:0013438
